Kinase: TBCK (TBC1 domain containing kinase)
Species: Homo sapiens
Database: KEA3, mentha library
Content: binding partners from mentha

Interacting proteins (5):
APP, IL6R, PCDHB15, PPP1R21, STAM
